Disease: Sciatic Neuropathy
Species: Homo sapiens
Database: DisGeNET, curated associations
UMLS: C0149940
Class: Disease or Syndrome

Associated genes (4):
- CALCA (calcitonin related polypeptide alpha): score 0.30; CTD; 1 papers
- RARA (retinoic acid receptor alpha): score 0.30; CTD; 1 papers
- RARB (retinoic acid receptor beta): score 0.30; CTD; 1 papers
- RXRA (retinoid X receptor alpha): score 0.30; CTD; 1 papers
